Organism: Homo sapiens
Source: ChEA3 tissue library, skin
Content: genes co-expressed with the factor in samples of this tissue

Co-expressed genes (300):
CYP3A5 RPS6KA5 CFLAR ZNF506 SLC35E3 ZNF26 CHST12 CDKL5 METTL21A KCNB1 KLRD1 SMAD2 PEX26 CNKSR3 C4orf36 HNRNPA1P54 EPC1 ZNF431 CLN5 ZBTB25 SLC35A3 ZNF292 HLA-DQA1 SSTR2 DMAC2L
NFAT5 AGO3 ZNF891 ADAMTSL3 ZNF844 L2HGDH ACOT11 C15orf40 KIAA1328 PARP15 EML6 HOOK3 MCF2L2 RREB1 TOGARAM2 USP8 ZC3H6 BAZ2B MAPKAPK5 ZNF280D ARID1B LRIG2 PCDHA4 HELB OPHN1
SLC25A16 REL FAM228B FAM221A GOSR1 WDFY2 CHD2 LRCH3 ZNF8 ZNF562 MBD5 ASB3 RASEF ZNF445 ARIH1 C12orf76 MPV17L MTO1 SFT2D2 PGM5P2 ORC4 UBN2 PCF11 TMPPE ANKRD12
FBXL20 NOPCHAP1 ATP10B TNRC6B WDPCP RPAP2 AVL9 RP11-393I2.2 AP4S1 SCAND2P CYSLTR1 TCAF2 MPLKIP RP11-437B10.1 TCF4 ZBTB37 ZNF587 TET2 CA5A SYNRG EXOSC6 TTC7B ZNF383 INTS6 ZNF471
WTIP RP11-153M7.3 INTU ATXN3 LRRC57 KPNA5 TMEM192 EYS ZNF793 PHC3 RABGAP1L CCDC30 ATP9B PEAK1 NBPF10 HYCC2 FGF13 FRK SLC60A2 SPN ATP6V0A2 LPP IGSF6 ZNF766 FAM241A
ZBTB8B ODF2L EFHC1 POC1B ZNF101 DYRK1A CCDC125 RP11-286N22.8 ABCA9 CFAP69 ZC3H11D HAPSTR1 STARD9 RNF115 PIAS2 MED13L SAG ABCC9 RSRP1 RUFY2 RILPL2 RNF125 ATAD2B SPATA6L SHPRH
ADAM32 ATP6V1G1P6 RP11-445J14.1 MED13 HINFP RILPL1 HYPK YAF2 NIBAN3 ELK4 CCDC122 SMG1 CFAP54 VPS13B TPH2 ZNF37A CBFA2T2 MIPOL1 SULT1B1 TRPM7 XKR9 APOL4 MDM4 FRYL TYW5
IBA57 ZNF519 KYNU GALR1 C4BPB CYB5R4 SCAI CEP68 TBCK VCPIP1 SZT2 RC3H1 NFX1 PPIP5K2 BRWD1 ORC6 DDHD1 MGAT4C YIPF4 OLA1P3 TMEM106B ZNF665 ZNF430 SERPINA10 BMS1P1
N4BP2L2 ZNF556 ZNF765 MARCHF1 AKAP13 SLC25A2 PLEKHA3 CENPC RSRC2 ZBTB20 DDI2 TIGD1 SLC16A10 ZBTB8A MTCO1P29 RP11-307A17.2 MYLK3 GSG1 CCNT2 NCBP3 CEP43 C5AR2 ZNF652 SLFN12L FTO
KCNMB1 GPR155 KLF8 AOPEP ARHGEF9 ZNF814 TLCD2 MTRFR ALPK1 POLR1HASP ASTN2 KLHL33 KIR3DX1 ZNF37BP SSBP2 INO80C RP11-455G16.1 PDE12 PLEKHM3 ZNF713 GLIPR1L2 TAF1 RPS20P31 CCDC90B SEPTIN7P2
CLK4 SPPL2A CASP10 ZFP14 TCTN1 HLA-L TAOK1 TFDP2 EMCN RP11-193I22.2 ACBD7 SMG1P7 LRRC37A2 NUGGC ELF2 ZNF154 FER ARL17A CLK1 VPS53 RP11-192H23.4 OPA3 POU5F2 XKR4 WHAMMP2
CLEC7A CDC42EP3P1 EPB41L4A ZNF774 ZNF442 PPP1R26P1 CHRNA7 IRGQ ETFB PUS7L PCSK7 ACSM2A MTND2P28 EXPH5 FLCN PPM1D GPALPP1 VMP1 CATSPERB SAMD11P1 TMEM212 COBLL1 GPR157 NXNL2 SHISA9

Transcription factor: ZNF264 (zinc finger protein 264)
